FAM222A
Homo sapiens, miEAA, miRTarBase mature

microRNAs (2):
hsa-miR-215-5p, hsa-miR-192-5p
